Organism: Xenopus tropicalis
Source: Gene Ontology annotations
Aspect: biological process
Evidence codes: IBA biological aspect of ancestor

Genes annotated directly (1):
- chrnb4 (cholinergic receptor, nicotinic beta 4): involved in, IBA

GO term: synaptic transmission involved in micturition
The process of communication from a neuron to a smooth muscle in the bladder that contributes to the expulsion of urine from the body.
Identifier: GO:0060084
Parent terms: is a neuromuscular synaptic transmission; part of micturition
